Disease: dysgerminoma
Species: Mus musculus
Database: Alliance of Genome Resources disease annotations
Description: A germ cell cancer that derives from cells that give rise to egg cells.
Identifier: DOID:4441
Synonyms: disgerminoma; disgerminomas; dysgerminomas
Parent terms: is a ovarian cancer; is a germinoma
Evidence codes: IEA electronic annotation

Associated genes (6):
- Amhr2 (anti-Mullerian hormone type 2 receptor): marker via orthology, IEA based on AMHR2 (Hsa)
- Fgfr2 (fibroblast growth factor receptor 2): implicated via orthology, IEA based on FGFR2 (Hsa)
- Inha (inhibin alpha): marker via orthology, IEA based on INHA (Hsa)
- Kit (Kit proto-oncogene receptor tyrosine kinase): implicated via orthology, IEA based on KIT (Hsa)
- Pou5f1 (POU domain, class 5, transcription factor 1): marker via orthology, IEA based on POU5F1 (Hsa)
- St14 (suppression of tumorigenicity 14 (colon carcinoma)): marker via orthology, IEA based on ST14 (Hsa)
